Organism: Macaca mulatta
Source: Gene Ontology annotations
Aspect: biological process
Evidence codes: IEA electronic annotation

Genes annotated directly (1):
- EGR2 (early growth response 2): involved in, IEA

GO term: rhombomere 5 structural organization
The process that contributes to creating the structural organization of rhombomere 5. This process pertains to the physical shaping of a rudimentary structure. Rhombomeres are transverse segments of the developing rhombencephalon. Rhombomeres are lineage restricted, express different genes from one another, and adopt different developmental fates. Rhombomeres are numbered in an anterior to posterior order.
Identifier: GO:0021665
Synonyms: rhombomere 5 structural organisation
Parent terms: is a rhombomere structural organization; part of rhombomere 5 morphogenesis
